Tfap2c (transcription factor AP-2, gamma) (part 1 of 4)
Mus musculus, TFLink, small- and large-scale evidence

Targets (14235):
1110004F10Rik, 1500011B03Rik, 1600014C23Rik, 1700001O22Rik, 1700003F12Rik, 1700012B07Rik, 1700018B08Rik, 1700020L13Rik, 1700020N01Rik, 1700020N15Rik, 1700028J19Rik, 1700028K03Rik, 1700029H14Rik, 1700056E22Rik, 1700064H15Rik, 1700069L16Rik, 1700102P08Rik, 1700113H08Rik, 1700128F08Rik, 1810010H24Rik, 1810024B03Rik, 1810049J17Rik, 1810062G17Rik, 2010109A12Rik, 2010315B03Rik,
2200002D01Rik, 2210016L21Rik, 2210017I01Rik, 2310009B15Rik, 2310022A10Rik, 2310033P09Rik, 2310057M21Rik, 2310061I04Rik, 2410002F23Rik, 2410137M14Rik, 2510039O18Rik, 2610318N02Rik, 2700049A03Rik, 2810021J22Rik, 2810408A11Rik, 2900026A02Rik, 3110001I22Rik, 3110018I06Rik, 3110082J24Rik, 4833439L19Rik, 4921513I03Rik, 4930402K13Rik, 4930404H24Rik, 4930408O17Rik, 4930444P10Rik,
4930447C04Rik, 4930503L19Rik, 4930519G04Rik, 4930519P11Rik, 4930522L14Rik, 4930523C07Rik, 4930524J08Rik, 4930544D05Rik, 4930544L04Rik, 4930556J24Rik, 4930558K02Rik, 4931422A03Rik, 4931429L15Rik, 4933406P04Rik, 4933408J17Rik, 4933414I15Rik, 4933424G06Rik, 4933427D14Rik, 4933428G20Rik, 4933430I17Rik, 5730522E02Rik, 5730596B20Rik, 6330409D20Rik, 6430548M08Rik, 6430550D23Rik,
6820408C15Rik, 8030441M13Rik, 9030612E09Rik, 9130008F23Rik, 9130213A22Rik, 9130230L23Rik, 9230106D20Rik, 9230112D13Rik, 9330161L09Rik, 9430015G10Rik, 9430097D07Rik, 9530068E07Rik, A030005K14Rik, A130057D12Rik, A230052G05Rik, A2m, A330017A19Rik, A330070K13Rik, A4galt, A530084C06Rik, A730015C16Rik, A730049H05Rik, A730061H03Rik, A730071L15Rik, A830005F24Rik,
A930002H24Rik, A930004D18Rik, A930033H14Rik, AA474408, Aaas, Aacs, Aadat, Aagab, Aak1, Aamdc, Aamp, Aanat, Aar2, Aard, Aars1, Aars2, Aarsd1, Aasdh, Aasdhppt, Aass, Aatf, Aatk, Abat, Abca1, Abca13,
Abca14, Abca16, Abca17, Abca2, Abca3, Abca4, Abca5, Abca7, Abca8a, Abca8b, Abcb10, Abcb1a, Abcb1b, Abcb4, Abcb6, Abcb8, Abcb9, Abcc1, Abcc10, Abcc12, Abcc2, Abcc3, Abcc4, Abcc5, Abcc6,
Abcc8, Abcc9, Abcd1, Abcd2, Abcd3, Abce1, Abcf1, Abcf2, Abcf3, Abcg1, Abcg2, Abcg3, Abcg4, Abcg5, Abcg8, Abhd10, Abhd11, Abhd12, Abhd12b, Abhd13, Abhd14a, Abhd14b, Abhd15, Abhd16a, Abhd16b,
Abhd17a, Abhd17b, Abhd17c, Abhd18, Abhd2, Abhd3, Abhd4, Abhd5, Abhd6, Abhd8, Abi2, Abi3, Abitram, Abl1, Abl2, Ablim1, Ablim2, Ablim3, Abo, Abr, Abra, Abracl, Abraxas1, Abraxas2, Abt1,
Abtb1, Abtb2, Abtb3, Acaa1a, Acaa2, Acaca, Acacb, Acad10, Acad11, Acad12, Acad8, Acad9, Acadl, Acadm, Acads, Acadsb, Acadvl, Acan, Acap1, Acap2, Acap3, Acat1, Acat2, Acat3, Acbd3,
Acbd4, Acbd5, Acbd6, Accs, Accsl, Acd, Ace, Ace2, Acer1, Acer2, Acer3, Ache, Acin1, Ackr2, Ackr3, Ackr5, Acly, Aco1, Aco2, Acot1, Acot11, Acot12, Acot13, Acot4, Acot7,
Acot8, Acot9, Acox1, Acox2, Acox3, Acp1, Acp2, Acp3, Acp4, Acp5, Acp6, Acp7, Acr, Acrbp, Acsbg1, Acsbg3, Acsf2, Acsl1, Acsl3, Acsl4, Acsl6, Acsm1, Acsm3, Acss1, Acss2,
Actb, Actc1, Actg1, Actg2, Actl6a, Actl6b, Actn1, Actn2, Actn3, Actn4, Actr10, Actr1a, Actr1b, Actr2, Actr3, Actr3b, Actr5, Actrt3, Acvr1, Acvr1b, Acvr1c, Acvr2a, Acvr2b, Acvrl1, Acy1,
Acy3, Acyp1, Adad1, Adad2, Adam10, Adam11, Adam12, Adam15, Adam17, Adam18, Adam19, Adam2, Adam22, Adam23, Adam26b, Adam3, Adam32, Adam33, Adam5, Adam9, Adamts1, Adamts10, Adamts12, Adamts13, Adamts14,
Adamts15, Adamts16, Adamts17, Adamts18, Adamts19, Adamts2, Adamts20, Adamts3, Adamts4, Adamts5, Adamts6, Adamts7, Adamts8, Adamts9, Adamtsl1, Adamtsl2, Adamtsl3, Adamtsl4, Adamtsl5, Adap1, Adap2, Adar, Adarb1, Adat3, Adck1,
Adck2, Adck5, Adcy1, Adcy2, Adcy3, Adcy4, Adcy5, Adcy7, Adcy8, Adcy9, Adcyap1r1, Add1, Add2, Add3, Adgb, Adgra1, Adgra2, Adgra3, Adgrb1, Adgrb2, Adgrb3, Adgrd1, Adgre1, Adgre5, Adgrf1,
Adgrf2, Adgrf3, Adgrf4, Adgrf5, Adgrg1, Adgrg2, Adgrg6, Adgrl1, Adgrl2, Adgrl3, Adgrl4, Adgrv1, Adh1, Adh5, Adh6b, Adhfe1, Adi1, Adig, Adipor1, Adipor2, Adk, Adm, Adm2, Adnp, Adnp2,
Ado, Adora1, Adora2b, Adora3, Adpgk, Adprh, Adprhl1, Adprm, Adprs, Adra1a, Adra1b, Adra1d, Adra2b, Adrb1, Adrb2, Adrb3, Adrm1, Adsl, Adss1, Adss2, Adtrp, Aebp2, Aen, Afap1, Afap1l1,
Afap1l2, Afdn, Aff1, Aff2, Aff4, Afg1l, Afg2a, Afg3l1, Afg3l2, Afm, Afmid, Aftph, Agap1, Agap3, Agbl1, Agbl2, Agbl3, Agbl4, Agbl5, Agfg1, Agk, Agl, Agmat, Ago1, Ago2,
Ago3, Ago4, Agpat1, Agpat2, Agpat3, Agpat4, Agpat5, Agps, Agr2, Agrn, Agrp, Agtpbp1, Agtr1a, Agtr1b, Agtrap, Agxt, Ahctf1, Ahcyl1, Ahcyl2, Ahdc1, Ahi1, Ahnak, Ahnak2, Ahrr, Ahsa1,
Ahsa2, Ahsg, AI854703, Aida, Aif1, Aif1l, Aifm1, Aifm2, Aifm3, Aig1, Aimp1, Aimp2, Aip, Aire, Airim, Ajap1, Ajm1, Ajuba, Ak1, AK157302, Ak2, Ak4, Ak5, Ak6, Ak7,
Ak8, Ak9, Akap1, Akap10, Akap11, Akap12, Akap13, Akap17b, Akap5, Akap6, Akap7, Akap8, Akap8l, Akap9, Akip1, Akirin1, Akirin2, Akna, Akp3, Akr1a1, Akr1b1, Akr1b10, Akr1c19, Akr7a5, Akt1,
Akt1s1, Akt2, Akt3, Alad, Alas1, Alcam, Aldh16a1, Aldh18a1, Aldh1a2, Aldh1a3, Aldh1b1, Aldh1l1, Aldh1l2, Aldh2, Aldh3a1, Aldh3a2, Aldh3b1, Aldh3b2, Aldh3b3, Aldh4a1, Aldh6a1, Aldh7a1, Aldh9a1, Aldoa, Aldoart1,
Aldoart2, Aldoc, Alg1, Alg10, Alg11, Alg12, Alg13, Alg14, Alg2, Alg3, Alg5, Alg6, Alg8, Alg9, Alk, Alkal1, Alkal2, Alkbh2, Alkbh3, Alkbh4, Alkbh5, Alkbh6, Alkbh7, Alkbh8, Alms1,
Alox12, Alox12b, Alox12e, Alox15, Alox5, Alox5ap, Alox8, Alpk3, Alpl, Alppl2, Als2, Als2cl, Alx1, Alyref, Amacr, Ambp, Ambra1, Amd1, Amdhd1, Amdhd2, Amer1, Amer2, Amer3, Amfr, Amh,
Amhr2, Amigo1, Amigo2, Amigo3, Ammecr1, Ammecr1l, Amn, Amn1, Amot, Amotl1, Amotl2, Ampd1, Ampd2, Ampd3, Amt, Amz1, Amz2, Anapc10, Anapc11, Anapc13, Anapc15, Anapc16, Anapc2, Anapc4, Anapc5,
Anapc7, Ang, Angel1, Angel2, Angpt4, Angptl2, Angptl4, Ank, Ank1, Ank2, Ank3, Ankdd1b, Ankef1, Ankfy1, Ankhd1, Ankib1, Ankle1, Ankle2, Ankmy1, Ankmy2, Ankra2, Ankrd10, Ankrd12, Ankrd13a, Ankrd13b,
Ankrd13c, Ankrd13d, Ankrd16, Ankrd17, Ankrd2, Ankrd24, Ankrd26, Ankrd27, Ankrd28, Ankrd29, Ankrd33b, Ankrd34a, Ankrd34b, Ankrd34c, Ankrd35, Ankrd37, Ankrd39, Ankrd40, Ankrd42, Ankrd44, Ankrd45, Ankrd46, Ankrd48, Ankrd50, Ankrd52,
Ankrd53, Ankrd54, Ankrd55, Ankrd6, Ankrd60, Ankrd61, Ankrd66, Ankrd9, Anks1, Anks1b, Anks3, Anks6, Ankub1, Ankzf1, Anln, Ano1, Ano10, Ano2, Ano4, Ano5, Ano6, Ano7, Ano8, Ano9, Anp32a,
Anp32b, Anp32e, Anpep, Antkmt, Antxr2, Anxa1, Anxa11, Anxa2, Anxa3, Anxa4, Anxa5, Anxa6, Anxa8, Anxa9, Aoc1l1, Aox1, Aox3, Ap1ar, Ap1b1, Ap1g1, Ap1g2, Ap1m1, Ap1m2, Ap1s1, Ap1s2,
Ap1s3, Ap2a1, Ap2a2, Ap2b1, Ap2m1, Ap2s1, Ap3b1, Ap3b2, Ap3d1, Ap3m1, Ap3m2, Ap3s1, Ap3s2, Ap4b1, Ap4e1, Ap4m1, Ap4s1, Ap5b1, Ap5m1, Ap5s1, Ap5z1, Apaf1, Apba1, Apba2, Apbb1,
Apbb1ip, Apbb2, Apbb3, Apc, Apc2, Apcdd1, Apeh, Apex1, Apex2, Aph1a, Aph1b, Aph1c, Api5, Apip, Apln, Aplnr, Aplp1, Aplp2, Apmap, Apoa1, Apoa4, Apoa5, Apob, Apobec2, Apobec3,
Apobr, Apoc1, Apoc2, Apoc3, Apod, Apoe, Apol10b, Apol11b, Apol6, Apol7a, Apol8, Apoo, Appbp2, Appl1, Appl2, Aprt, Aqp1, Aqp11, Aqp12, Aqp2, Aqp3, Aqp4, Aqp5, Aqp7, Aqp8,
Aqp9, Aqr, Ar, Araf, Arap1, Arap2, Arap3, Arb2a, Arcn1, Areg, Arel1, Arf1, Arf2, Arf3, Arf4, Arf6, Arfgap1, Arfgap2, Arfgap3, Arfgef1, Arfgef2, Arfgef3, Arfip1, Arfip2, Arfrp1,
Arg1, Arg2, Arglu1, Arhgap1, Arhgap10, Arhgap11a, Arhgap12, Arhgap17, Arhgap18, Arhgap19, Arhgap20, Arhgap21, Arhgap22, Arhgap23, Arhgap24, Arhgap25, Arhgap26, Arhgap27, Arhgap28, Arhgap29, Arhgap31, Arhgap32, Arhgap33, Arhgap35, Arhgap36,
Arhgap39, Arhgap4, Arhgap40, Arhgap42, Arhgap44, Arhgap45, Arhgap6, Arhgap8, Arhgap9, Arhgdia, Arhgdig, Arhgef1, Arhgef10, Arhgef10l, Arhgef11, Arhgef12, Arhgef15, Arhgef16, Arhgef17, Arhgef18, Arhgef19, Arhgef2, Arhgef25, Arhgef26, Arhgef28,
Arhgef3, Arhgef37, Arhgef38, Arhgef39, Arhgef4, Arhgef40, Arhgef5, Arhgef6, Arhgef7, Arhgef9, Arid1a, Arid1b, Arid2, Arid3a, Arid3b, Arid3c, Arid4a, Arid4b, Arid5a, Arih1, Arih2, Ark2c, Ark2n, Arl1, Arl10,
Arl14ep, Arl14epl, Arl15, Arl16, Arl2, Arl2bp, Arl3, Arl4a, Arl4c, Arl5a, Arl5b, Arl5c, Arl6, Arl6ip1, Arl6ip4, Arl6ip5, Arl6ip6, Arl8a, Arl8b, Armc1, Armc10, Armc12, Armc2, Armc5, Armc6,
Armc7, Armc8, Armc9, Armcx2, Armcx4, Armcx6, Armh1, Armh3, Armh4, Arnt, Arnt2, Arpc1a, Arpc1b, Arpc2, Arpc3, Arpc4, Arpc5, Arpc5l, Arpin, Arpp19, Arpp21, Arrb1, Arrb2, Arrdc1, Arrdc2,
Arrdc3, Arrdc4, Arsa, Arsg, Arsi, Art3, Art4, Art5, Artn, Arv1, Arvcf, Arx, Arxes1, Arxes2, Asah1, Asap1, Asap2, Asb1, Asb10, Asb13, Asb15, Asb17, Asb2, Asb3, Asb6,
Asb7, Asb8, Asb9, Ascc1, Ascc2, Ascc3, Ascl1, Ascl2, Ascl4, Ascl5, Asf1a, Asf1b, Asgr2, Ash1l, Ash2l, Asic1, Asic2, Asic3, Asic4, Asl, Asmt, Asns, Asnsd1, Aspa, Aspg,
Asph, Asphd1, Asphd2, Asprv1, Aspscr1, Asrgl1, Ass1, Aste1, Astl, Astn1, Asxl1, Asxl2, Asxl3, Asz1, Atad1, Atad2b, Atad3a, Atad5, Atat1, Atcay, Ate1, Atf1, Atf2, Atf3, Atf5,
Atf6, Atf6b, Atf7, Atf7ip, Atf7ip2, Atg10, Atg101, Atg12, Atg13, Atg14, Atg16l1, Atg16l2, Atg2a, Atg2b, Atg3, Atg4a, Atg4b, Atg4c, Atg4d, Atg5, Atg7, Atg9a, Atg9b, Atic, Atl1,
Atl2, Atl3, Atm, Atmin, Atn1, Atoh1, Atoh7, Atosa, Atosb, Atox1, Atp10d, Atp11a, Atp11b, Atp11c, Atp12a, Atp13a2, Atp13a3, Atp13a4, Atp13a5, Atp1a1, Atp1a2, Atp1a3, Atp1a4, Atp1b1, Atp1b2,
Atp1b3, Atp1b4, Atp23, Atp2a1, Atp2a2, Atp2a3, Atp2b1, Atp2b2, Atp2b3, Atp2b4, Atp2c1, Atp2c2, Atp4a, Atp4b, Atp5f1a, Atp5f1b, Atp5f1c, Atp5f1d, Atp5f1e, Atp5if1, Atp5mc1, Atp5mc2, Atp5mc3, Atp5mf, Atp5mg,
Atp5mj, Atp5mk, Atp5pb, Atp5pd, Atp5pf, Atp5po, Atp6ap1, Atp6ap2, Atp6v0a1, Atp6v0a2, Atp6v0a4, Atp6v0b, Atp6v0c, Atp6v0d1, Atp6v0e, Atp6v1a, Atp6v1b2, Atp6v1c1, Atp6v1c2, Atp6v1d, Atp6v1f, Atp6v1g1, Atp6v1g2, Atp6v1h, Atp7a,
Atp7b, Atp8a1, Atp8a2, Atp8b1, Atp8b2, Atp8b3, Atp8b5, Atp9a, Atp9b, Atpaf1, Atpaf2, Atpsckmt, Atr, Atraid, Atrip, Atrn, Atrnl1, Atrx, Atxn1, Atxn10, Atxn1l, Atxn2, Atxn2l, Atxn3, Atxn7,
Atxn7l1, Atxn7l2, Atxn7l3, Atxn7l3b, AU015836, AU040320, AU041133, Auh, Aup1, Aurka, Aurkaip1, Aurkb, Auts2, Aven, Avil, Avl9, Avp, Avpi1, Avpr1a, Avpr2, AW554918, Axdnd1, Axin1, Axin2, Axl,
AY074887, Aym1, Azi2, Azin1, Azin2, B230307C23Rik, B2m, B3galnt1, B3galnt2, B3galt1, B3galt4, B3galt5, B3galt6, B3gat1, B3gat2, B3gat3, B3glct, B3gnt2, B3gnt3, B3gnt5, B3gnt7, B3gnt8, B3gnt9, B430218F22Rik, B4galnt1,
B4galnt2, B4galnt3, B4galnt4, B4galt1, B4galt2, B4galt3, B4galt4, B4galt5, B4galt6, B4galt7, B4gat1, B630019K06Rik, B9d1, B9d2, Baalc, Babam1, Babam2, Bacc1, Bace1, Bace2, Bach1, Bach2, Bad, Bag1, Bag2,
Bag3, Bag4, Bag5, Bag6, Bahcc1, Bahd1, Baiap2, Baiap2l1, Baiap2l2, Baiap3, Bak1, Bambi, Banf1, Banf2, Bank1, Banp, Bap1, Bard1, Barhl1, Barhl2, Barx1, Barx2, Basp1, Batf, Batf2,
Batf3, Baz1a, Baz1b, Baz2a, Baz2b, Bbc3, Bbip1, Bbof1, Bbox1, Bbs1, Bbs10, Bbs12, Bbs4, Bbs7, Bbs9, Bbx, BC016579, BC024139, BC025920, BC029722, BC034090, BC035947, BC049762, BC051142, BC106179,
Bcam, Bcan, Bcap29, Bcap31, Bcar1, Bcar3, Bcas1, Bcas2, Bcas3, Bcat1, Bcat2, Bccip, Bcdin3d, Bckdha, Bckdhb, Bckdk, Bcl10, Bcl11a, Bcl11b, Bcl2, Bcl2l1, Bcl2l11, Bcl2l12, Bcl2l13, Bcl2l2,
Bcl3, Bcl6, Bcl6b, Bcl7a, Bcl7b, Bcl7c, Bcl9, Bcl9l, Bclaf1, Bclaf3, Bcor, Bcorl1, Bcr, Bcs1l, Bdh1, Bdh2, Bdkrb2, Bdnf, Bdp1, Bean1, Becn1, Begain, Bend3, Bend4, Bend5,
Bend6, Bend7, Best1, Best3, Bet1l, Bex1, Bex3, Bex6, Bfar, Bfsp1, Bglap3, Bgn, Bhlha15, Bhlhb9, Bhlhe23, Bhlhe40, Bhlhe41, Bhmt, Bhmt2, Bicc1, Bicd1, Bicd2, Bicdl1, Bicdl2, Bicral,
Bid, Bik, Bin1, Bin2, Bin3, Birc2, Birc3, Birc5, Birc6, Birc7, Bivm, Blcap, Blm, Blmh, Bloc1s1, Bloc1s2, Bloc1s3, Bloc1s4, Bloc1s5, Bloc1s6, Bltp1, Bltp3a, Bltp3b, Blvra, Blvrb,
Blzf1, Bmal1, Bmal2, Bmerb1, Bmf, Bmi1, Bmp1, Bmp2k, Bmp3, Bmp4, Bmp6, Bmp7, Bmp8a, Bmp8b, Bmper, Bmpr1a, Bmpr1b, Bmpr2, Bms1, Bmx, Bmyc, Bnc1, Bnc2, Bnip1, Bnip2,
Bnip3, Bnip3l, Bnipl, Bod1, Bod1l, Bok, Bola1, Bola2, Bola3, Boll, Bop1, Bora, Borcs5, Borcs6, Borcs7, Borcs8, Bphl, Bpi, Bpifa1, Bpifa3, Bpifa5, Bpifa6, Bpifb1, Bpifb2, Bpifb4,
Bpifb5, Bpnt1, Bpnt2, Bptf, Braf, Brap, Brat1, Brca1, Brca2, Brcc3, Brd1, Brd10, Brd2, Brd3, Brd4, Brd7, Brd8, Brd8dc, Brd9, Brdt, Brf1, Brf2, Bri3, Bri3bp, Brinp1,
Brinp2, Brinp3, Brix1, Brk1, Brme1, Brms1, Brms1l, Brox, Brpf1, Brpf3, Brsk1, Brsk2, Brwd1, Brwd3, Bscl2, Bsdc1, Bsg, Bsn, Bsnd, Bspry, Bst1, Bst2, Bsx, Btaf1, Btbd1,
Btbd10, Btbd18, Btbd19, Btbd2, Btbd3, Btbd6, Btbd7, Btbd8, Btbd9, Btc, Btf3, Btf3l4, Btg1, Btg2, Btg3, Btk, Btrc, Bub1, Bub1b, Bub3, Bud13, Bud23, Bud31, Bysl, Bzw1,
Bzw2, C1d, C1galt1, C1galt1c1, C1qbp, C1ql1, C1ql2, C1ql4, C1qtnf1, C1qtnf2, C1qtnf4, C1qtnf5, C1qtnf6, C1rl, C2, C2cd2, C2cd2l, C2cd3, C2cd4c, C2cd5, C3, C4b, C730034F03Rik, C8g, C9,
Ca10, Ca11, Ca12, Ca13, Ca14, Ca2, Ca4, Ca5b, Ca6, Ca7, Ca8, Ca9, Caap1, Cab39, Cab39l, Cabcoco1, Cabin1, Cables1, Cables2, Cabp1, Cabp2, Cabp4, Cabp7, Cabyr, Cacfd1,
Cachd1, Cacna1a, Cacna1b, Cacna1c, Cacna1d, Cacna1e, Cacna1f, Cacna1g, Cacna1h, Cacna1i, Cacna1s, Cacna2d1, Cacna2d2, Cacna2d3, Cacna2d4, Cacnb1, Cacnb2, Cacnb3, Cacnb4, Cacng1, Cacng2, Cacng3, Cacng4, Cacng5, Cacng6,
Cacng7, Cacng8, Cactin, Cacul1, Cacybp, Cad, Cadm1, Cadm2, Cadm3, Cadm4, Cadps2, Cage1, Calb1, Calb2, Calca, Calcb, Calcoco1, Calcoco2, Calcr, Cald1, Calhm2, Calm1, Calm2, Calm3, Calml3,
Calml4, Caln1, Calr, Calr3, Calu, Caly, Camk1, Camk1d, Camk2a, Camk2b, Camk2d, Camk2g, Camk2n1, Camk2n2, Camk4, Camkk1, Camkk2, Camkmt, Camkv, Caml, Camsap1, Camsap2, Camsap3, Camta1, Camta2,
Cand1, Cand2, Cant1, Canx, Cap1, Cap2, Capn1, Capn10, Capn12, Capn15, Capn2, Capn3, Capn5, Capn7, Capn8, Capn9, Capns1, Caprin1, Caprin2, Capstert, Capza1, Capza2, Capzb, Card10, Card11,
Card14, Card19, Card6, Card9, Carf, Carhsp1, Carinh, Carm1, Carmil1, Carmil3, Carnmt1, Carns1, Cars1, Cars2, Cartpt, Casc3, Casd1, Cask, Caskin1, Caskin2, Casp2, Casp3, Casp6, Casp7, Casp8,
Casp9, Casq1, Casq2, Casr, Cass4, Cast, Castor2, Casz1, Cat, Catip, Catsper1, Catsper2, Catsper4, Catsperd, Catspere2, Catsperg1, Catsperz, Cav1, Cav2, Cav3, Cavin1, Cavin3, Cbarp, Cbfa2t2, Cbfa2t3,
Cbfb, Cbl, Cblb, Cblc, Cbll1, Cbln1, Cbln2, Cbln3, Cbln4, Cbr1b, Cbr2, Cbs, Cbx1, Cbx2, Cbx4, Cbx5, Cbx6, Cbx7, Cbx8, Cby1, Cc2d1a, Cc2d1b, Ccar1, Ccbe1, Ccdc102a,
Ccdc106, Ccdc107, Ccdc110, Ccdc112, Ccdc116, Ccdc117, Ccdc12, Ccdc120, Ccdc122, Ccdc124, Ccdc126, Ccdc127, Ccdc13, Ccdc134, Ccdc136, Ccdc137, Ccdc138, Ccdc14, Ccdc146, Ccdc148, Ccdc149, Ccdc15, Ccdc150, Ccdc154, Ccdc157,
Ccdc158, Ccdc159, Ccdc160, Ccdc162, Ccdc167, Ccdc169, Ccdc170, Ccdc171, Ccdc172, Ccdc174, Ccdc175, Ccdc177, Ccdc178, Ccdc18, Ccdc180, Ccdc181, Ccdc184, Ccdc186, Ccdc188, Ccdc190, Ccdc191, Ccdc200, Ccdc24, Ccdc28a, Ccdc28b,
Ccdc3, Ccdc30, Ccdc33, Ccdc34, Ccdc38, Ccdc39, Ccdc40, Ccdc43, Ccdc47, Ccdc50, Ccdc51, Ccdc57, Ccdc59, Ccdc6, Ccdc60, Ccdc61, Ccdc62, Ccdc63, Ccdc66, Ccdc68, Ccdc69, Ccdc71, Ccdc71l, Ccdc73, Ccdc74a,
Ccdc77, Ccdc81, Ccdc85a, Ccdc85b, Ccdc85c, Ccdc86, Ccdc87, Ccdc88a, Ccdc88b, Ccdc88c, Ccdc9, Ccdc90b, Ccdc91, Ccdc92, Ccdc92b, Ccdc93, Ccdc97, Ccdc9b, Ccer1, Ccer2, Cchcr1, Ccin, Cck, Cckar, Cckbr,
Ccl1, Ccl2, Ccl24, Ccl25, Ccl4, Ccl5, Ccl6, Ccm2, Ccm2l, Ccn1, Ccn2, Ccn3, Ccn4, Ccn5, Ccna1, Ccna2, Ccnb1, Ccnb1ip1, Ccnb3, Ccnc, Ccnd1, Ccnd2, Ccnd3, Ccndbp1, Ccne1,
Ccne2, Ccnf, Ccng2, Ccnh, Ccni, Ccnj, Ccnjl, Ccnk, Ccnl1, Ccnl2, Ccno, Ccnq, Ccnt1, Ccnt2, Ccnyl1, Ccp110, Ccpg1, Ccr10, Ccr4, Ccr7, Ccr9, Ccrl2, Ccs, Ccsap, Ccser1,
Ccser2, Cct3, Cct4, Cct5, Cct6b, Cct7, Cct8, Ccz1, Cd109, Cd151, Cd160, Cd164, Cd164l2, Cd19, Cd1d1, Cd2, Cd200, Cd209e, Cd209g, Cd22, Cd244a, Cd247, Cd248, Cd24a, Cd274,
Cd276, Cd2ap, Cd300a, Cd300lb, Cd300ld, Cd320, Cd34, Cd37, Cd40, Cd44, Cd46, Cd47, Cd48, Cd5, Cd55, Cd55b, Cd59b, Cd6, Cd63, Cd72, Cd74, Cd81, Cd82, Cd83, Cd84,
Cd8a, Cd8b1, Cd9, Cd99l2, Cda, Cdadc1, Cdan1, Cdc123, Cdc14a, Cdc14b, Cdc16, Cdc20, Cdc20b, Cdc25a, Cdc25b, Cdc25c, Cdc27, Cdc34, Cdc37, Cdc37l1, Cdc40, Cdc42bpa, Cdc42bpb, Cdc42bpg, Cdc42ep1,
Cdc42ep2, Cdc42ep3, Cdc42ep4, Cdc42se1, Cdc42se2, Cdc45, Cdc50a, Cdc50b, Cdc5l, Cdc6, Cdc7, Cdc73, Cdca2, Cdca3, Cdca4, Cdca5, Cdca7, Cdca7l, Cdca8, Cdcp1, Cdh1, Cdh10, Cdh11, Cdh12, Cdh13,
Cdh15, Cdh16, Cdh18, Cdh2, Cdh20, Cdh22, Cdh23, Cdh24, Cdh26, Cdh3, Cdh4, Cdh5, Cdh6, Cdh7, Cdh8, Cdhr2, Cdhr3, Cdhr4, Cdhr5, Cdin1, Cdip1, Cdipt, Cdiptos, Cdk1, Cdk10,
Cdk11b, Cdk12, Cdk13, Cdk14, Cdk15, Cdk16, Cdk17, Cdk18, Cdk19, Cdk2, Cdk20, Cdk2ap1, Cdk2ap2, Cdk4, Cdk5, Cdk5r1, Cdk5rap1, Cdk5rap2, Cdk5rap3, Cdk6, Cdk8, Cdk9, Cdkal1, Cdkl1, Cdkl2,
Cdkl3, Cdkl5, Cdkn1a, Cdkn1b, Cdkn1c, Cdkn2a, Cdkn2aip, Cdkn2b, Cdkn2c, Cdkn2d, Cdnf, Cdo1, Cdon, Cdpf1, Cdr2, Cds1, Cds2, Cdsn, Cdt1, Cdv3, Cdx1, Cdyl, Cdyl2, Ceacam10, Ceacam11,
Ceacam16, Ceacam19, Ceacam20, Ceacam3, Cebpa, Cebpb, Cebpd, Cebpg, Cebpz, Cebpzos, Cecr2, Cel, Celf1, Celf2, Celf3, Celf4, Celf5, Celf6, Celsr1, Celsr2, Celsr3, Cemip, Cemip2, Cenatac, Cend1,
Cenpa, Cenpb, Cenpc1, Cenpe, Cenpf, Cenph, Cenpi, Cenpk, Cenpl, Cenpn, Cenpo, Cenpp, Cenps, Cenpt, Cenpu, Cenpv, Cenpx, Cep104, Cep112, Cep120, Cep126, Cep128, Cep131, Cep135, Cep152,
Cep162, Cep164, Cep170, Cep170b, Cep19, Cep192, Cep20, Cep250, Cep290, Cep295, Cep295nl, Cep350, Cep41, Cep44, Cep55, Cep57, Cep57l1, Cep63, Cep68, Cep70, Cep72, Cep76, Cep78, Cep83, Cep89,
Cep95, Cep97, Cept1, Cercam, Cerk, Cerkl, Cers1, Cers2, Cers3, Cers4, Cers5, Cers6, Cert1, Ces1e, Ces2f, Ces2h, Ces3a, Ces4a, Cetn1, Cetn2, Cetn4, Cfap100, Cfap119, Cfap126, Cfap157,
Cfap161, Cfap184, Cfap20, Cfap206, Cfap20dc, Cfap210, Cfap221, Cfap251, Cfap263, Cfap298, Cfap299, Cfap36, Cfap410, Cfap44, Cfap45, Cfap46, Cfap47, Cfap52, Cfap53, Cfap54, Cfap57, Cfap58, Cfap61, Cfap69, Cfap70,
Cfap74, Cfap77, Cfap91, Cfap97, Cfap97d1, Cfap97d2, Cfl2, Cflar, Cfp, Cftr, Cga, Cgas, Cggbp1, Cgn, Cgnl1, Cgref1, Cgrrf1, Ch25h, Chac1, Chac2, Chad, Chadl, Chaf1a, Chaf1b, Champ1,
Chchd1, Chchd2, Chchd2l2, Chchd4, Chchd5, Chchd7, Chd1, Chd1l, Chd2, Chd3, Chd4, Chd5, Chd6, Chd7, Chd8, Chd9, Chdh, Chek1, Chek2, Cherp, Chfr, Chi3l1, Chic2, Chit1, Chka,
Chkb, Chl1, Chmp1a, Chmp1b2, Chmp2a, Chmp2b, Chmp3, Chmp4b, Chmp4c, Chmp5, Chmp6, Chmp7, Chn1, Chn2, Chordc1, Chp1, Chp2, Chpf, Chpf2, Chpt1, Chrac1, Chrd, Chrdl1, Chrdl2, Chrm2,
Chrm3, Chrna1, Chrna10, Chrna4, Chrna7, Chrna9, Chrnb1, Chrnb2, Chrnb4, Chrne, Chrng, Chst1, Chst10, Chst11, Chst12, Chst13, Chst14, Chst15, Chst2, Chst3, Chst5, Chst8, Chst9, Chsy1, Chtf8,
Chtop, Chuk, Ciao1, Ciao2b, Ciao3, Ciapin1, Ciart, Cib1, Cib2, Cibar1, Cibar2, Cic, Cidea, Cidec, Cilk1, Cilp, Cilp2, Cimap1b, Cimap1c, Cimap2, Cimip2b, Cimip2c, Cimip4, Cimip5, Cinp,
Cip2a, Cipc, Cirbp, Cirsr, Cisd1, Cisd2, Cisd3, Cish, Cit, Cited1, Cited2, Ciz1, CK137956, Ckap2, Ckap4, Ckap5, Ckb, Cklf, Ckm, Ckmt1, Cks1b, Cks2, Clasp1, Clba1, Clcc1,
Clcf1, Clcn1, Clcn2, Clcn3, Clcn4, Clcn5, Clcn6, Clcn7, Clcnkb, Cldn1, Cldn10, Cldn11, Cldn12, Cldn14, Cldn15, Cldn16, Cldn18, Cldn19, Cldn22, Cldn3, Cldn34a, Cldn34b3, Cldn34c1, Cldn4, Cldn5,
Cldn6, Cldn7, Cldnd1, Clec10a, Clec12a, Clec16a, Clec2i, Clec2l, Clec3a, Clec4b1, Clec4f, Clec4g, Clgn, Clhc1, Clic1, Clic3, Clic4, Clic5, Clint1, Clip1, Clip2, Clip3, Clk2, Clk3, Clk4,
Clmn, Clmp, Cln3, Cln5, Cln6, Cln8, Clns1a, Clock, Clp1, Clpb, Clpsl2, Clptm1l, Clspn, Clstn1, Clstn2, Clstn3, Clta, Cltb, Cltc, Clu, Cluh, Clvs2, Clxn, Clybl, Cmas,
Cmbl, Cmc1, Cmc2, Cmc4, Cmip, Cmklr1, Cmpk1, Cmpk2, Cmss1, Cmtm1, Cmtm2a, Cmtm2b, Cmtm4, Cmtm6, Cmtm7, Cmtm8, Cmtr1, Cmtr2, CN725425, Cnbd1, Cnbd2, Cnbp, Cndp2, Cnep1r1, Cnga3,
Cngb1, Cnih2, Cnih3, Cnih4, Cnksr1, Cnksr2, Cnksr3, Cnmd, Cnn2, Cnn3, Cnnm1, Cnnm2, Cnnm3, Cnnm4, Cnot1, Cnot11, Cnot12, Cnot2, Cnot3, Cnot4, Cnot6, Cnot6l, Cnot7, Cnot8, Cnot9,
Cnp, Cnppd1, Cnpy1, Cnpy2, Cnpy3, Cnpy4, Cnr1, Cnr2, Cnrip1, Cnst, Cntd1, Cntfr, Cntln, Cntn1, Cntn2, Cntn4, Cntn5, Cntnap1, Cntnap2, Cntnap3, Cntnap4, Cntnap5a, Cntnap5b, Cntnap5c, Cntrl,
Cntrob, Coa3, Coa4, Coa5, Coa7, Coa8, Coasy, Cobl, Cobll1, Coch, Cog2, Cog3, Cog4, Cog5, Cog6, Cog7, Cog8, Coil, Col11a1, Col11a2, Col12a1, Col13a1, Col14a1, Col15a1, Col16a1,
Col17a1, Col18a1, Col19a1, Col1a1, Col1a2, Col20a1, Col22a1, Col23a1, Col24a1, Col25a1, Col26a1, Col27a1, Col2a1, Col4a1, Col4a2, Col4a3, Col4a4, Col4a5, Col5a1, Col5a3, Col6a2, Col6a5, Col6a6, Col8a1, Col8a2,
Col9a1, Col9a2, Col9a3, Colec11, Colec12, Colgalt1, Colgalt2, Commd1, Commd10, Commd1b, Commd2, Commd3, Commd7, Commd8, Comp, Comt, Comtd1, Cop1, Copa, Copb1, Copb2, Cope, Copg1, Copg2, Coprs,
Cops2, Cops3, Cops4, Cops5, Cops6, Cops7a, Cops7b, Cops8, Cops9, Copz1, Copz2, Coq10a, Coq10b, Coq2, Coq3, Coq4, Coq5, Coq6, Coq7, Coq8a, Coq8b, Coq9, Coro1a, Coro1b, Coro1c,
Coro2a, Coro2b, Coro6, Coro7, Cotl1, Cox10, Cox11, Cox14, Cox15, Cox16, Cox17, Cox18, Cox19, Cox20, Cox4i1, Cox4i2, Cox5a, Cox5b, Cox5b-ps, Cox6a1, Cox6b1, Cox6b2, Cox6c, Cox7a1, Cox7a2,
Cox7a2l, Cox7c, Cox8b, Cox8c, Coxfa4, Coxfa4l3, Cpa1, Cpa2, Cpa4, Cpa5, Cpa6, Cpd, Cpe, Cpeb1, Cpeb2, Cpeb3, Cpeb4, Cped1, Cplane1, Cplane2, Cplx1, Cplx2, Cplx3, Cpm, Cpn2,
Cpne1, Cpne2, Cpne3, Cpne4, Cpne5, Cpne6, Cpne7, Cpne8, Cpne9, Cpped1, Cpsf1, Cpsf2, Cpsf3, Cpsf4, Cpsf4l, Cpsf6, Cpsf7, Cpt1a, Cpt1b, Cpt2, Cptp, Cpxm1, Cpxm2, Cpz, Cr2,
Crabp1, Crabp2, Cracd, Cracdl, Cracr2a, Cracr2b, Cramp1, Crat, Crb2, Crb3, Crbn, Crcp, Creb1, Creb3, Creb3l1, Creb3l2, Creb5, Crebl2, Crebrf, Crebzf, Creg1, Creld1, Creld2, Crem, Crhbp,
Crhr1, Crhr2, Crim1, Crip1, Crip2, Crip3, Cript, Cripto, Crisp2, Crispld2, Crk, Crkl, Crlf1, Crlf2, Crlf3, Crls1, Crmp1, Crnkl1, Crocc, Crot, Crppa, Crtac1, Crtap, Crtc1, Crtc2,
Crtc3, Crx, Cry1, Cry2, Cryaa, Cryab, Cryba1, Cryba2, Cryba4, Crybb2, Crybg1, Crybg2, Crybg3, Crygd, Cryge, Crygn, Cryl1, Crym, Cryz, Cryzl1, Cryzl2, Csdc2, Csde1, Cse1l, Csf1,
Csf1r, Csf2, Csf2ra, Csf2rb, Csf2rb2, Csf3r, Csgalnact1, Csgalnact2, Csk, Csmd1, Csmd2, Csmd3, Csn1s2a, Csnk1a1, Csnk1d, Csnk1e, Csnk1g1, Csnk1g2, Csnk1g3, Csnk2a1, Csnk2a2, Csnk2b, Cspg4, Cspg4b, Cspg5,
Cspp1, Csrnp1, Csrnp2, Csrnp3, Csrp1, Csrp2, Cst11, Cst12, Cst3, Cst7, Cst8, Cstad, Cstb, Cstf1, Cstf2, Cstf2t, Cstf3, Cstl1, Ct45a, Ct55, Ctbp1, Ctbp2, Ctbs, Ctc1, Ctcf,
Ctcfl, Ctdnep1, Ctdp1, Ctdsp1, Ctdsp2, Ctdspl, Ctdspl2, Ctf1, Ctf2, Cth, Cthrc1, Ctif, Ctla2b, Ctnna1, Ctnna2, Ctnna3, Ctnnal1, Ctnnb1, Ctnnbip1, Ctnnbl1, Ctnnd1, Ctnnd2, Ctns, Ctps1, Ctps2,
Ctr9, Ctrb1, Ctrc, Ctsa, Ctsc, Ctsd, Ctse, Ctsh, Ctsj, Ctsl, Ctso, Ctsz, Cttn, Cttnbp2, Cttnbp2nl, Ctu1, Ctu2, Ctxn1, Ctxn3, Ctxnd1, Cubn, Cuedc1, Cuedc2, Cul1, Cul2,
Cul3, Cul4a, Cul4b, Cul5, Cul7, Cul9, Cuta, Cutal, Cutc, Cux1, Cux2, Cuzd1, Cwc15, Cwc22, Cwc25, Cwc27, Cwh43, Cx3cl1, Cxadr, Cxcl1, Cxcl12, Cxcl14, Cxcl16, Cxcl2, Cxcl3,
Cxcl5, Cxcr4, Cxxc1, Cxxc4, Cxxc5, Cyb561, Cyb561a3, Cyb561d1, Cyb561d2, Cyb5a, Cyb5b, Cyb5d1, Cyb5d2, Cyb5r1, Cyb5r3, Cyb5r4, Cyb5rl, Cybc1, Cyc1, Cycs, Cyfip1, Cyfip2, Cygb, Cyhr1, Cyld,
Cyp11a1, Cyp11b1, Cyp1a1, Cyp1a2, Cyp1b1, Cyp20a1, Cyp21a1, Cyp24a1, Cyp26a1, Cyp26b1, Cyp27a1, Cyp27b1, Cyp2a5, Cyp2b10, Cyp2d34, Cyp2d40, Cyp2d9, Cyp2r1, Cyp2s1, Cyp2t4, Cyp2w1, Cyp39a1, Cyp3a11, Cyp3a16, Cyp46a1,
Cyp4b1, Cyp4f18, Cyp4v3, Cyp4x1, Cyp51, Cypt12, Cypt3, Cyren, Cyria, Cyrib, Cys1, Cysltr2, Cysrt1, Cystm1, Cyth1, Cyth2, Cyth3, Cyth4, Cytl1, Czib, D030025P21Rik, D130043K22Rik, D16Ertd472e, D17H6S53E, D2hgdh,
D330020A13Rik, D3Ertd751e, D430041D05Rik, D5Ertd579e, D630036H23Rik, D630045J12Rik, D930020B18Rik, D930048N14Rik, Daam1, Daam2, Dab1, Dab2, Dab2ip, Dach2, Dact1, Dact2, Dact3, Dad1, Dag1, Dagla, Daglb, Dalrd3, Dand5, Dao, Dap,
Dap3, Dapk1, Dapk2, Dapk3, Dapl1, Dapp1, Dars1, Dars2, Daw1, Daxx, Dazap1, Dazap2, Dazl, Dbf4, Dbi, Dbil5, Dbn1, Dbndd1, Dbndd2, Dbnl, Dbp, Dbr1, Dbt, Dbx1, Dcaf1,
Dcaf10, Dcaf11, Dcaf12, Dcaf12l1, Dcaf13, Dcaf15, Dcaf17, Dcaf5, Dcaf6, Dcaf8, Dcbld1, Dcbld2, Dcc, Dcdc2a, Dcdc2b, Dcdc2c, Dchs1, Dchs2, Dclk1, Dclk2, Dclk3, Dclre1a, Dclre1b, Dclre1c, Dcp1a,
Dcp1b, Dcp2, Dcph1, Dcps, Dcst1, Dctd, Dctn1, Dctn3, Dctn5, Dctn6, Dctpp1, Dcun1d1, Dcun1d2, Dcun1d3, Dcun1d4, Dcun1d5, Dcxr, Dda1, Ddah1, Ddah2, Ddb1, Ddb2, Ddc, Ddhd1, Ddhd2,
Ddi2, Ddias, Ddit3, Ddit4, Ddit4l, Ddn, Ddost, Ddr1, Ddrgk1, Ddt, Ddx1, Ddx10, Ddx17, Ddx18, Ddx19a, Ddx19b, Ddx20, Ddx21, Ddx24, Ddx25, Ddx27, Ddx31, Ddx39a, Ddx39b, Ddx3x,
Ddx4, Ddx42, Ddx43, Ddx46, Ddx47, Ddx49, Ddx50, Ddx51, Ddx54, Ddx55, Ddx56, Ddx6, Deaf1, Decr1, Decr2, Dedd, Def6, Def8, Defb25, Defb28, Defb29, Defb39, Defb42, Defb46, Defb5,
Degs1, Degs2, Dek, Dele1, Dennd10, Dennd11, Dennd1a, Dennd1b, Dennd1c, Dennd2a, Dennd2b, Dennd2c, Dennd2d, Dennd3, Dennd4a, Dennd4b, Dennd4c, Dennd5a, Dennd5b, Dennd6b, Denr, Depdc1a, Depdc1b, Depdc5, Depdc7,
Depp1, Deptor, Dera, Derl1, Derl2, Derl3, Derpc, Des, Desi1, Desi2, Det1, Deup1, Dexi, Dffa, Dffb, Dgat1, Dgat2, Dgcr2, Dgcr6, Dgcr8, Dgka, Dgkd, Dgke, Dgkg, Dgkh,
Dgki, Dgkk, Dgkq, Dgkz, Dglucy, Dguok, Dhcr7, Dhdds, Dhdh, Dhfr, Dhodh, Dhps, Dhrs1, Dhrs11, Dhrs13, Dhrs3, Dhrs4, Dhrs7, Dhrs9, Dhtkd1, Dhx15, Dhx16, Dhx29, Dhx30, Dhx32,
Dhx33, Dhx34, Dhx35, Dhx36, Dhx37, Dhx38, Dhx40, Dhx57, Dhx58, Dhx8, Dhx9, Diablo, Diaph1, Diaph2, Diaph3, Dicer1, Dido1, Dimt1, Dio1, Dio3, Dip2a, Dip2b, Dip2c, Dipk1a, Dipk1b,
Dipk1c, Dipk2a, Dipk2b, Diras1, Diras2, Dis3l, Dis3l2, Disc1, Disp1, Disp2, Disp3, Dixdc1, Dkc1, Dkk2, Dkk3, Dlat, Dlc1, Dlec1, Dleu7, Dlg1, Dlg2, Dlg3, Dlg4, Dlg5, Dlgap1,
Dlgap2, Dlgap3, Dlgap4, Dlgap5, Dlk1, Dlk2, Dll1, Dll3, Dll4, Dlst, Dlx1, Dlx2, Dlx3, Dlx4, Dlx5, Dlx6, Dmac2l, Dmap1, Dmbx1, Dmc1, Dmd, Dmgdh, Dmkn, Dmp1, Dmpk,
Dmrt1, Dmrt2, Dmrt3, Dmrta1, Dmrtb1, Dmrtc2, Dmtn, Dmwd, Dmxl1, Dmxl2, Dna2, Dnaaf1, Dnaaf10, Dnaaf19, Dnaaf4, Dnaaf5, Dnaaf6, Dnaaf8, Dnah1, Dnah10, Dnah11, Dnah14, Dnah17, Dnah2, Dnah6,
Dnah7a, Dnah7c, Dnah9, Dnai1, Dnai2, Dnai3, Dnai4, Dnai7, Dnaja1, Dnaja2, Dnaja3, Dnaja4, Dnajb1, Dnajb11, Dnajb12, Dnajb14, Dnajb2, Dnajb3, Dnajb4, Dnajb5, Dnajb6, Dnajb8, Dnajb9, Dnajc1, Dnajc10,
Dnajc11, Dnajc12, Dnajc13, Dnajc14, Dnajc17, Dnajc18, Dnajc19, Dnajc2, Dnajc21, Dnajc22, Dnajc24, Dnajc25, Dnajc27, Dnajc28, Dnajc3, Dnajc30, Dnajc4, Dnajc5, Dnajc5g, Dnajc6, Dnajc7, Dnajc8, Dnajc9, Dnal1, Dnal4,
Dnali1, Dnase1, Dnase1l1, Dnase1l2, Dnase1l3, Dnase2a, Dnd1, Dner, Dnhd1, Dnlz, Dnm1, Dnm2, Dnm3, Dnmbp, Dnmt1, Dnmt3a, Dnmt3b, Dnmt3l, Dnpep, Dnph1, Dnttip1, Dnttip2, Doc2a, Doc2b, Doc2g,
Dock1, Dock10, Dock11, Dock2, Dock3, Dock4, Dock5, Dock6, Dock7, Dock8, Dock9, Dohh, Dok1, Dok2, Dok4, Dok5, Dok6, Dok7, Dolk, Dolpp1, Donson, Dop1a, Dot1l, Dpagt1, Dpcd,
Dpep2, Dpf1, Dpf2, Dpf3, Dph2, Dph3, Dph5, Dph6, Dph7, Dpm1, Dpm2, Dpp10, Dpp3, Dpp4, Dpp6, Dpp7, Dpp8, Dpp9, Dppa5a, Dpt, Dpy19l1, Dpy19l2, Dpy19l3, Dpy19l4, Dpy30,
Dpyd, Dpysl2, Dpysl3, Dpysl4, Dpysl5, Dqx1, Dr1, Dram1, Dram2, Drap1, Draxin, Drc10, Drc11, Drc3, Drc4, Drc5, Drc8, Drd1, Drd2, Drd3, Drd4, Drd5, Drg1, Drg2, Drgx,
Drosha, Drp2, Dsc2, Dsc3, Dscam, Dscc1, Dsel, Dsg2, Dsg4, Dsn1, Dsp, Dst, Dstn, Dstyk, Dtd1, Dtd2, Dtnb, Dtwd1, Dtx1, Dtx2, Dtx3, Dtymk, Duoxa1, Dus1l, Dus2,
Dus3l, Dus4l, Dusp1, Dusp10, Dusp11, Dusp12, Dusp13, Dusp14, Dusp15, Dusp16, Dusp18, Dusp2, Dusp22, Dusp23, Dusp26, Dusp28, Dusp3, Dusp4, Dusp5, Dusp6, Dusp7, Dusp8, Dusp9, Dut, Dux,
Duxf3, Duxf4, Dvl1, Dvl2, Dvl3, Dxo, Dydc1, Dym, Dync1h1, Dync1i1, Dync1li1, Dync2h1, Dync2i1, Dync2li1, Dynll1, Dynll2, Dynlrb1, Dynlrb2, Dynlt1, Dynlt2b, Dynlt3, Dynlt4, Dyrk1a, Dyrk1b, Dyrk2
